Organism: Mus musculus
Source: Gene Ontology annotations
Aspect: biological process
Evidence codes: IEA electronic annotation; IMP mutant phenotype; ISO sequence orthology

Genes annotated directly (3):
- Rab7 (RAB7, member RAS oncogene family): involved in, ISO
- Stom (stomatin): involved in, IMP (has input UniProtKB:Q9WMX2-PRO_0000037552) PMID:25262680
- Tmem250 (transmembrane protein 250): involved in, IEA; ISO

Further genes annotated to more specific terms (58):
- Adar (adenosine deaminase, RNA-specific)
- Adarb1 (adenosine deaminase, RNA-specific, B1)
- Atg12 (autophagy related 12)
- Atg5 (autophagy related 5)
- Axl (AXL receptor tyrosine kinase)
- Bsg (basigin)
- Cd209a (CD209a antigen)
- Cd209c (CD209c antigen)
- Cd209e (CD209e antigen)
- Cd4 (CD4 antigen)
- Cd74 (CD74 antigen (invariant polypeptide of major histocompatibility complex, class II antigen-associated))
- Clec4g (C-type lectin domain family 4, member g)
- Cnot7 (CCR4-NOT transcription complex, subunit 7)
- Ddb1 (damage specific DNA binding protein 1)
- Ddx3x (DEAD box helicase 3, X-linked)
- Dhx9 (DExH-box helicase 9)
- Fkbp6 (FK506 binding protein 6)
- Fmr1 (fragile X messenger ribonucleoprotein 1)
- Furin (furin, paired basic amino acid cleaving enzyme)
- Gbp7 (guanylate binding protein 7)
- Hacd3 (3-hydroxyacyl-CoA dehydratase 3)
- Hmgb1 (high mobility group box 1)
- Kpna2 (karyopherin subunit alpha 2)
- Kpna6 (karyopherin subunit alpha 6)
- Larp1 (La ribonucleoprotein 1, translational regulator)
- Lgals1 (lectin, galactose binding, soluble 1)
- Map3k1 (mitogen-activated protein kinase kinase kinase 1)
- Mdfic (MyoD family inhibitor domain containing)
- Notch1 (notch 1)
- Nr5a2 (nuclear receptor subfamily 5, group A, member 2)
- P4hb (prolyl 4-hydroxylase, beta polypeptide)
- Pde12 (phosphodiesterase 12)
- Pfn1 (profilin 1)
- Pkn2 (protein kinase N2)
- Ppia (peptidylprolyl isomerase A)
- Ppid (peptidylprolyl isomerase D (cyclophilin D))
- Ppie (peptidylprolyl isomerase E (cyclophilin E))
- Ppih (peptidyl prolyl isomerase H)
- Rad23a (RAD23 homolog A, nucleotide excision repair protein)
- Rsf1 (remodeling and spacing factor 1)
- Smpd1 (sphingomyelin phosphodiesterase 1, acid lysosomal)
- Srpk1 (serine/arginine-rich protein specific kinase 1)
- Srpk2 (serine/arginine-rich protein specific kinase 2)
- Stau1 (staufen double-stranded RNA binding protein 1)
- Tarbp2 (TARBP2, RISC loading complex RNA binding subunit)
- Tbc1d20 (TBC1 domain family, member 20)
- Tmem39a (transmembrane protein 39a)
- Tmprss2 (transmembrane protease, serine 2)
- Tmprss4 (transmembrane protease, serine 4)
- Top2a (topoisomerase (DNA) II alpha)
- Top2b (topoisomerase (DNA) II beta)
- Trim11 (tripartite motif-containing 11)
- Trim38 (tripartite motif-containing 38)
- Tsg101 (tumor susceptibility gene 101)
- Tyro3 (TYRO3 protein tyrosine kinase 3)
- Vapb (vesicle-associated membrane protein, associated protein B and C)
- Vps37b (vacuolar protein sorting 37B)
- Vps4a (vacuolar protein sorting 4A)

GO term: positive regulation of viral process
Any process that activates or increases the frequency, rate or extent of a multi-organism process in which a virus is a participant.
Identifier: GO:0048524
Parent terms: is a positive regulation of biological process; is a regulation of viral process
Regulates: positively regulates viral process
Child terms with annotated genes: positive regulation of viral genome replication (27); positive regulation by virus of viral protein levels in host cell (4); positive regulation of viral transcription (5); positive regulation of viral life cycle (24); positive regulation of viral translation (2)
